Gene list: FAM199X
Species: Homo sapiens
Database: Harmonizome dataset Pathway Commons Protein-Protein Interactions
Description: family with sequence similarity 199, X-linked.  (NCBI Entrez Gene Database, 139231)
Link: http://www.ncbi.nlm.nih.gov/gene/139231
Set type: interacting protein
Association: protein-protein associations from low-throughput or high-throughput protein-protein interaction data
Measurement: association by data aggregation

Genes (51):
ACACA ADAM22 AHCYL1 AHCYL2 ANAPC1 ANAPC4 ANAPC5 BRCC3 CDC16 CDC27 CRY1 CSNK1D CSNK1E CUL2 DVL2 ELAVL1 ELOB FAM110B FAM110C FARP2 HMMR HSPA9 KLHDC3 MCC MTA2
PAGR1 PER1 PLK1 PPP6R3 PRDX4 PRMT5 RASAL2 SACK1B SACK1D SACK1H SAV1 SEC13 SEC16A SNX22 SNX24 STK3 STOX2 TP53BP1 TUBA3C UBC UNC45A USP9X USP9Y VPS13B WDR5
ZSWIM8
